Organism: Sus scrofa
Source: Gene Ontology annotations
Aspect: biological process
Evidence codes: IEA electronic annotation

Genes annotated directly (2):
- CADM1 (cell adhesion molecule 1): involved in, IEA
- SYNGAP1 (synaptic Ras GTPase activating protein 1): involved in, IEA

Further genes annotated to more specific terms (6):
- DLG1 (discs large MAGUK scaffold protein 1)
- DLG2 (discs large MAGUK scaffold protein 2)
- MPP2 (MAGUK p55 scaffold protein 2)
- PRICKLE1 (prickle planar cell polarity protein 1)
- SHANK1 (SH3 and multiple ankyrin repeat domains 1)
- TANC2 (tetratricopeptide repeat, ankyrin repeat and coiled-coil containing 2)

GO term: maintenance of postsynaptic specialization structure
A process which maintains the organization and the arrangement of proteins in the presynaptic specialization.
Identifier: GO:0098880
Parent terms: is a postsynaptic density organization; is a maintenance of synapse structure
Child terms with annotated genes: maintenance of postsynaptic density structure (6)
